Organism: Mus musculus
Source: miEAA, GO Annotations indirect mature

microRNAs (26):
mmu-let-7b-5p, mmu-miR-10a-5p, mmu-miR-10b-5p, mmu-miR-1192, mmu-miR-1195, mmu-miR-1199-5p, mmu-miR-139-5p, mmu-miR-149-5p, mmu-miR-1934-5p, mmu-miR-24-3p, mmu-miR-298-5p, mmu-miR-3082-5p, mmu-miR-3089-5p, mmu-miR-3105-5p, mmu-miR-339-5p, mmu-miR-362-5p, mmu-miR-495-3p, mmu-miR-5108, mmu-miR-5135, mmu-miR-665-3p, mmu-miR-706, mmu-miR-709, mmu-miR-759, mmu-miR-804, mmu-miR-875-3p,
mmu-miR-875-5p

microRNA set: peptide:proton symporter activity (GO:0015333)
